Organism: Homo sapiens
Source: Probes & Drugs

Targets (5):
- GAA (alpha glucosidase): biochemical pActivity 5.4
- KMT2A (lysine methyltransferase 2A): biochemical pActivity 5.1
- L3MBTL1 (L3MBTL histone methyl-lysine binding protein 1): biochemical pActivity 5.35
- MEN1 (menin 1): biochemical pActivity 5.1
- RORC (RAR related orphan receptor C): biochemical pActivity 5.35

Compound: PD231069
